Epidermis, Ear
Mus musculus, singleCellBase

Papers: Defective Tmprss3-Associated Hair Cell Degeneration in Inner Ear Organoids
Tissue: Ear

Markers, PMID 31204303 (2):
Krt14 Krt17
